Organism: Homo sapiens
Source: Harmonizome dataset PFOCR Pathway Figure Associations 2023
Set type: pathway

Genes (8):
- AGRP (agouti related neuropeptide)
- BDNF (brain derived neurotrophic factor)
- CPE (carboxypeptidase E)
- CRH (corticotropin releasing hormone)
- NPY (neuropeptide Y)
- POMC (proopiomelanocortin)
- PYY (peptide YY)
- TRH (thyrotropin releasing hormone)

Gene set: PMC3073855__F1
Childhood Obesity - 2010: Progress and Challenges (Pathway Figure Optical Character Recognition, )
Study: PMC3073855
Link: https://pfocr.wikipathways.org/figures/PMC3073855__F1.html
